acetyl-CoA C-acyltransferase activity
Homo sapiens, Harmonizome dataset GO Molecular Function Annotations 2023

Catalysis of the reaction: acyl-CoA + acetyl-CoA = CoA + 3-oxoacyl-CoA. (Gene Ontology, GO_0003988)

Link: http://amigo.geneontology.org/amigo/term/GO:0003988
Set type: molecular function
Association: gene-molecular function associations from curated gene annotations
Measurement: association by literature curation

Genes (7):
- HADHB (hydroxyacyl-CoA dehydrogenase trifunctional multienzyme complex subunit beta)
- HADHA (hydroxyacyl-CoA dehydrogenase trifunctional multienzyme complex subunit alpha)
- ACAT1 (acetyl-CoA acetyltransferase 1)
- SCP2 (sterol carrier protein 2)
- ACAA1 (acetyl-CoA acyltransferase 1)
- ACAT2 (acetyl-CoA acetyltransferase 2)
- ACAA2 (acetyl-CoA acyltransferase 2)
